Set: AMP binding
Species: Homo sapiens
Database: Harmonizome dataset GO Molecular Function Annotations 2025
Description: Interacting selectively and non-covalently with AMP, adenosine monophosphate. (Gene Ontology, GO_0016208)
Link: http://amigo.geneontology.org/amigo/term/GO:0016208
Set type: molecular function
Association: gene-molecular function associations from curated gene annotations
Measurement: association by literature curation

Genes (10):
APRT, FBP1, ACSS2, AK8, MPPED2, PRKAG2, CFAP45, PYGL, PRKAG3, PRKAG1
